Organism: Drosophila melanogaster
Source: Gene Ontology annotations
Aspect: biological process
Evidence codes: IBA biological aspect of ancestor; IEA electronic annotation; IMP mutant phenotype; ISS sequence or structural similarity

Genes annotated directly (11):
- ACC (Acetyl-CoA carboxylase): involved in, IMP PMID:25692475
- CG1941 (uncharacterized protein): involved in, ISS; IBA
- CG1946 (uncharacterized protein): involved in, ISS; IBA
- CG33120 (uncharacterized protein): involved in, IBA
- Dgat2 (Diacylglycerol O-acyltransferase 2): involved in, IBA
- FASN1 (Fatty acid synthase 1): involved in, IMP PMID:25692475
- Lpin (Lipin): involved in, IMP PMID:21300783; IBA
- mdy (midway): involved in, IEA; IBA
- mino (minotaur): involved in, IBA
- Pepck1 (Phosphoenolpyruvate carboxykinase 1): involved in, IMP PMID:25916830
- Pepck2 (Phosphoenolpyruvate carboxykinase 2): involved in, ISS

GO term: triglyceride biosynthetic process
The chemical reactions and pathways resulting in the formation of a triglyceride, any triester of glycerol.
Identifier: GO:0019432
Synonyms: triacylglycerol biosynthesis; triacylglycerol biosynthetic process; triglyceride anabolism; triglyceride biosynthesis; triglyceride formation; triglyceride synthesis
Parent terms: is a triglyceride metabolic process; is a acylglycerol biosynthetic process
